FADROZOLE
Homo sapiens, DGIdb

Targets (6):
- CYP11B1 (cytochrome P450 family 11 subfamily B member 1): inhibitor; GuideToPharmacology, TTD
- CYP11B2 (cytochrome P450 family 11 subfamily B member 2): inhibitor; GuideToPharmacology
- CYP19A1 (cytochrome P450 family 19 subfamily A member 1): inhibitor; GuideToPharmacology, TTD
- CYP1B1 (cytochrome P450 family 1 subfamily B member 1): NCI
- CYP7B1 (cytochrome P450 family 7 subfamily B member 1): NCI
- GFAP (glial fibrillary acidic protein): NCI
